# L-lysine import across plasma membrane

Organism: Candidozyma auris
Source: Gene Ontology annotations
Aspect: biological process
Evidence codes: IEA electronic annotation

The directed movement of L-lysine from outside of a cell, across the plasma membrane and into the cytosol.

Genes annotated directly (1):
- B9J08_005564: acts upstream of or within, IEA

Identifier: GO:0097639
Synonyms: L-lysine import into cell
Parent terms: is a amino acid import across plasma membrane; is a L-lysine transmembrane transport
